Disease: LUSCAN-LUMISH SYNDROME
Species: Homo sapiens
Database: DisGeNET, all sources
UMLS: C4085873
Class: Disease or Syndrome

Score 0.3 or more (1):
SETD2

Score below 0.1, mostly text-mined (5):
- MRC1 (mannose receptor C-type 1)
- BRAF (B-Raf proto-oncogene, serine/threonine kinase)
- F8 (coagulation factor VIII)
- MUTYH (mutY DNA glycosylase)
- PMS2 (PMS1 homolog 2, mismatch repair system component)
